PD005991
Homo sapiens, Probes & Drugs

Targets (6):
- BRD4 (bromodomain containing 4): biochemical pActivity 4.14
- BRD9 (bromodomain containing 9): biochemical pActivity 5.3
- BRPF1 (bromodomain and PHD finger containing 1): biochemical pActivity 5.32
- CA12 (carbonic anhydrase 12): biochemical pActivity 7.08
- CA9 (carbonic anhydrase 9): biochemical pActivity 7.35
- KAT2B (lysine acetyltransferase 2B): biochemical pActivity 4.16
